Organism: Rattus norvegicus
Source: SMPDB, Enrichment Map gene sets
Note: members projected from human orthologs

Genes (25):
Akr1c3, Alox12, Alox12b, Alox15, Alox15b, Alox5, Cbr1, Cyp2b2, Cyp2e1, Cyp2j4, Cyp2u1, Cyp4f17, Cyp4f18, Cyp4f4, Ephx2, Gpx1, Lta4h, Ltc4s, Prxl2b, Ptgds, Ptges, Ptgis, Ptgs1, Ptgs2, Tbxas1

Pathway: Diflunisal Action Pathway
Identifier: SMP0000289
